# Prolonged partial thromboplastin time

Organism: Homo sapiens
Source: Human Phenotype Ontology gene annotations

Increased time to coagulation in the partial thromboplastin time (PTT) test, a measure of the intrinsic and common coagulation pathways. Phospholipid, and activator, and calcium are mixed into an anticoagulated plasma sample, and the time is measured until a thrombus forms.

Genes with this phenotype in their diseases (36):
- AMACR (alpha-methylacyl-CoA racemase): congenital bile acid synthesis defect 4 (OMIM:214950, 1/1)
- B4GALT1 (beta-1,4-galactosyltransferase 1): B4GALT1-CDG (ORPHA:79332, frequent); B4GALT1-congenital disorder of glycosylation (OMIM:607091, 1/1)
- ALG2 (ALG2 alpha-1,3/1,6-mannosyltransferase): congenital disorder of glycosylation, type Ii (OMIM:607906, 1/1)
- ABCD3 (ATP binding cassette subfamily D member 3): congenital bile acid synthesis defect 5 (OMIM:616278, 1/1)
- VKORC1 (vitamin K epoxide reductase complex subunit 1): Hereditary combined deficiency of vitamin K-dependent clotting factors (ORPHA:98434, frequent)
- KLKB1 (kallikrein B1): inherited prekallikrein deficiency (OMIM:612423, 1/1)
- DPM1 (dolichyl-phosphate mannosyltransferase subunit 1, catalytic): congenital disorder of glycosylation type 1E (OMIM:608799)
- F10 (coagulation factor X): congenital factor X deficiency (OMIM:227600)
- F9 (coagulation factor IX): hemophilia B (OMIM:306900)
- SOS1 (SOS Ras/Rac guanine nucleotide exchange factor 1): Noonan syndrome 4 (OMIM:610733, 1/1)
- OTC (ornithine transcarbamylase): Ornithine transcarbamylase deficiency (ORPHA:664, occasional)
- F2 (coagulation factor II, thrombin): congenital prothrombin deficiency (OMIM:613679); Congenital factor II deficiency (ORPHA:325, very frequent)
- F8 (coagulation factor VIII): Bleeding disorder in hemophilia A carriers (ORPHA:177926, occasional); hemophilia A (OMIM:306700); Moderate hemophilia A (ORPHA:169805, very frequent); 1 more
- LRPPRC (leucine rich pentatricopeptide repeat containing): congenital lactic acidosis, Saguenay-Lac-Saint-Jean type (OMIM:220111, 1/10)
- AKR1D1 (aldo-keto reductase family 1 member D1): Congenital bile acid synthesis defect type 2 (ORPHA:79303, frequent)
- GNE (glucosamine (UDP-N-acetyl)-2-epimerase/N-acetylmannosamine kinase): Sialuria (ORPHA:3166, very frequent)
- PMM2 (phosphomannomutase 2): PMM2-congenital disorder of glycosylation (OMIM:212065)
- GGCX (gamma-glutamyl carboxylase): vitamin K-dependent clotting factors, combined deficiency of, type 1 (OMIM:277450); Hereditary combined deficiency of vitamin K-dependent clotting factors (ORPHA:98434, frequent); body skin hyperlaxity due to vitamin K-dependent coagulation factor deficiency (OMIM:610842, 1/1)
- PGM1 (phosphoglucomutase 1): PGM1-congenital disorder of glycosylation (OMIM:614921, 5/10)
- MPV17 (mitochondrial inner membrane protein MPV17): mitochondrial DNA depletion syndrome 6 (hepatocerebral type) (OMIM:256810, 7/7)
- KNG1 (kininogen 1): congenital high-molecular-weight kininogen deficiency (OMIM:228960)
- HLA-DQB1 (major histocompatibility complex, class II, DQ beta 1): celiac disease (OMIM:212750)
- EFL1 (elongation factor like GTPase 1): Shwachman-Diamond syndrome 2 (OMIM:617941, 4/4)
- F12 (coagulation factor XII): congenital factor XII deficiency (OMIM:234000); Congenital factor XII deficiency (ORPHA:330, very frequent)
- LZTR1 (leucine zipper like post translational regulator 1): Noonan syndrome 10 (OMIM:616564, 2/2)
- F5 (coagulation factor V): thrombophilia due to activated protein C resistance (OMIM:188055); congenital factor V deficiency (OMIM:227400)
- ALG12 (ALG12 alpha-1,6-mannosyltransferase): ALG12-CDG (ORPHA:79324, frequent); ALG12-congenital disorder of glycosylation (OMIM:607143)
- ALG13 (ALG13 UDP-N-acetylglucosaminyltransferase subunit): developmental and epileptic encephalopathy, 36 (OMIM:300884, 1/1)
- FAH (fumarylacetoacetate hydrolase): tyrosinemia type I (OMIM:276700)
- GATA6 (GATA binding protein 6): Pancreatic hypoplasia-diabetes-congenital heart disease syndrome (ORPHA:2255, occasional)
- SLC37A4 (solute carrier family 37 member 4): congenital disorder of glycosylation, type IIw (OMIM:619525, 2/2)
- HLA-DQA1 (major histocompatibility complex, class II, DQ alpha 1): celiac disease (OMIM:212750)
- F11 (coagulation factor XI): congenital factor XI deficiency (OMIM:612416); Congenital factor XI deficiency (ORPHA:329, very frequent)
- VPS33B (VPS33B late endosome and lysosome associated): Progressive Familial Intrahepatic Cholestasis 12 (OMIM:620010, 2/3)
- LMAN1 (lectin, mannose binding 1): Combined deficiency of factor V and factor VIII (ORPHA:35909, very frequent)
- MCFD2 (multiple coagulation factor deficiency 2, ER cargo receptor complex subunit): Combined deficiency of factor V and factor VIII (ORPHA:35909, very frequent)

Genes in whose patients this phenotype was looked for and not seen (1):
- PLOD3 (procollagen-lysine,2-oxoglutarate 5-dioxygenase 3): bone fragility with contractures, arterial rupture, and deafness (OMIM:612394, 0/1)

Identifier: HP:0003645
Synonyms: Abnormal partial thromboplastin time; Delayed thromboplastin generation; Partial thromboplastin time prolonged; Prolonged activated partial thromboplastin time; Prolonged PTT
Parent terms: is a Abnormality of coagulation
